Organism: Rattus norvegicus
Source: miEAA, miRWalk GO mature

microRNAs (1):
rno-miR-494-3p

microRNA set: GO0060841 venous blood vessel development
